# MPT_INCREASED_COLON_ADENOMA_INCIDENCE

Organism: Mus musculus
Source: MSigDB 2026.2.Mm, tumour phenotype ontology

greater than the expected number of a benign epithelial neoplasm with a glandular organization arising in the colon, occurring in a specific population in a given time period

Members (7):
Bub1b, Ptprt, Fpr2, Cdx2, Tlr2, Trp53inp1, Apc

Exact source: MP:0002044
